Relations of Homo sapiens PRKN in curated interaction databases, through Pathway Commons (part 5 of 5)

PRKN interacts with SNRPB (BioGRID) [PMID 32929329, 35256949]; SNRPD2 (BioGRID) [PMID 35256949]; SNRPD3 (BioGRID) [PMID 35256949]; SNRPG (BioGRID) [PMID 35987950]; SNTB2 (BioGRID) [PMID 35256949, 35509820]; SNU13 (BioGRID) [PMID 35256949]; SNUPN (BioGRID) [PMID 35256949]; SNX1 (BioGRID) [PMID 35256949, 35509820]; SNX15 (BioGRID) [PMID 35256949]; SNX17 (BioGRID) [PMID 35256949]; SNX18 (BioGRID) [PMID 35256949]; SNX2 (BioGRID) [PMID 35256949, 35509820]; SNX27 (BioGRID) [PMID 35256949, 35509820]; SNX3 (BioGRID) [PMID 35987950]; SNX30 (BioGRID) [PMID 35256949, 35509820]; SNX4 (BioGRID) [PMID 35256949]; SNX5 (BioGRID) [PMID 35256949, 35987950]; SNX6 (BioGRID) [PMID 35256949, 35509820]; SNX8 (BioGRID) [PMID 35509820]; SNX9 (BioGRID) [PMID 35256949, 35509820]; SOAT1 (BioGRID) [PMID 35256949]; SOCS6 (IntAct) [PMID 32814053]; SON (BioGRID) [PMID 35987950]; SORD (BioGRID) [PMID 35256949, 35509820]; SOWAHC (BioGRID) [PMID 35256949].
PRKN interacts with SP5 (BioGRID) [PMID 35256949]; SPAG17 (BioGRID) [PMID 35256949]; SPAG8 (IntAct) [PMID 32814053]; SPAG9 (BioGRID) [PMID 35256949]; SPART (BioGRID) [PMID 35256949, 35987950]; SPATA1 (BioGRID) [PMID 35256949]; SPATA2L (IntAct) [PMID 32814053]; SPATA31G1 (BioGRID) [PMID 35256949]; SPC25 (BioGRID) [PMID 35256949]; SPCS2 (BioGRID) [PMID 35509820]; SPCS3 (BioGRID) [PMID 35509820]; SPDL1 (BioGRID) [PMID 35987950]; SPEF2 (BioGRID) [PMID 35256949]; SPIC (BioGRID) [PMID 35256949]; SPIDR (BioGRID) [PMID 35256949]; SPNS1 (BioGRID) [PMID 35256949]; SPPL2B (IntAct) [PMID 32814053]; SPRED1 (IntAct) [PMID 32814053]; SPRY4 (IntAct) [PMID 32814053]; SPSB1 (IntAct) [PMID 32814053]; SPSB2 (IntAct) [PMID 32814053]; SPTAN1 (BioGRID) [PMID 35509820]; SPTBN1 (BioGRID) [PMID 35256949, 35509820]; SPTBN2 (BioGRID) [PMID 35256949]; SPTBN5 (BioGRID) [PMID 35509820].
PRKN interacts with SPTLC1 (BioGRID) [PMID 35256949, 35509820]; SPTLC2 (BioGRID) [PMID 35256949, 35509820]; SPTY2D1 (BioGRID) [PMID 35256949]; SQOR (BioGRID) [PMID 35256949]; SQSTM1 (BioGRID) [PMID 23503661, 24906799, 26364802, 26746706, 35256949]; SRCAP (BioGRID) [PMID 35256949]; SREBF1 (BioGRID) [PMID 35256949]; SRFBP1 (BioGRID) [PMID 35256949]; SRI (BioGRID) [PMID 35987950]; SRM (BioGRID) [PMID 35256949]; SRP14 (BioGRID) [PMID 35256949]; SRP19 (BioGRID) [PMID 35256949]; SRP54 (BioGRID) [PMID 35256949, 35509820]; SRP68 (BioGRID) [PMID 35256949, 35509820]; SRP72 (BioGRID) [PMID 35256949, 35509820]; SRPK1 (BioGRID) [PMID 35256949, 35509820]; SRPK2 (BioGRID) [PMID 35509820]; SRPRA (BioGRID) [PMID 35256949, 35509820]; SRPRB (BioGRID) [PMID 32929329, 35256949]; SRRM2 (BioGRID) [PMID 32929329, 35256949, 35509820, 35987950]; SRRT (BioGRID) [PMID 35256949, 35509820]; SRSF1 (BioGRID) [PMID 24244333, 35256949, 35509820, 36508830]; SRSF11 (BioGRID) [PMID 35256949, 35987950]; SRSF2 (BioGRID) [PMID 24244333]; SRSF3 (BioGRID) [PMID 24244333].
PRKN interacts with SRSF4 (BioGRID) [PMID 35256949, 35509820]; SRSF5 (BioGRID) [PMID 35256949]; SRSF6 (BioGRID) [PMID 35256949, 35509820]; SRSF7 (BioGRID) [PMID 35256949]; SRSF9 (BioGRID) [PMID 24244333]; SSB (BioGRID) [PMID 35256949, 35509820]; SSBP1 (BioGRID) [PMID 24244333]; SSRP1 (BioGRID) [PMID 35256949, 35509820]; SSU72 (BioGRID) [PMID 35987950]; ST13 (BioGRID) [PMID 35256949, 35509820]; ST18 (BioGRID) [PMID 35256949]; ST7 (BioGRID) [PMID 35256949]; STAG2 (BioGRID) [PMID 35509820]; STAM2 (IntAct/BioGRID) [PMID 32814053, 35256949, 35509820]; STAMBP (IntAct/BioGRID) [PMID 32814053, 35256949]; STARD7 (BioGRID) [PMID 35256949]; STARD9 (BioGRID) [PMID 35256949]; STAT3 (BioGRID) [PMID 35256949, 35509820]; STAT5B (BioGRID) [PMID 35256949]; STAU1 (BioGRID) [PMID 35256949]; STAU2 (BioGRID) [PMID 35509820]; STEAP3 (BioGRID) [PMID 35256949]; STIM1 (BioGRID) [PMID 35256949, 35509820]; STIP1 (BioGRID) [PMID 35256949, 35509820, 35987950]; STK26 (BioGRID) [PMID 35256949, 35509820].
PRKN interacts with STK33 (BioGRID) [PMID 35256949]; STK38 (BioGRID) [PMID 35256949]; STK38L (BioGRID) [PMID 35256949]; STK39 (BioGRID) [PMID 35256949]; STK4 (BioGRID) [PMID 35256949, 35509820]; STOM (BioGRID) [PMID 35256949]; STOML2 (BioGRID) [PMID 24244333, 28379402, 32929329, 35256949]; STRAP (BioGRID) [PMID 35256949, 35509820]; STRN3 (BioGRID) [PMID 35256949]; STRN4 (BioGRID) [PMID 35256949, 35509820, 35987950]; STT3A (BioGRID) [PMID 35256949, 35509820]; STT3B (BioGRID) [PMID 35256949, 35509820]; STUB1 (IntAct/BioGRID/HPRD) [PMID 12150907, 14532270, 28430587, 32814053, 35256949, 35987950]; STXBP1 (BioGRID) [PMID 35256949, 35509820]; SUCLA2 (BioGRID) [PMID 35256949, 35509820]; SUCLG1 (BioGRID) [PMID 35256949]; SUCLG2 (BioGRID) [PMID 35509820]; SUDS3 (BioGRID) [PMID 35256949, 35509820]; SUGP2 (BioGRID) [PMID 35256949]; SUGT1 (BioGRID) [PMID 35987950]; SULT1A1 (BioGRID) [PMID 35256949]; SUMO1 (BioGRID) [PMID 16955485, 35987950]; SUMO4 (BioGRID) [PMID 35256949, 35987950]; SUN1 (BioGRID) [PMID 35509820]; SUPT16H (BioGRID) [PMID 35509820].
PRKN interacts with SUPT5H (BioGRID) [PMID 35256949, 35987950]; SUPT6H (BioGRID) [PMID 35509820]; SUPV3L1 (BioGRID) [PMID 35509820]; SURF4 (BioGRID) [PMID 32929329, 35256949]; SWAP70 (BioGRID) [PMID 35256949, 35509820]; SYN1 (BioGRID) [PMID 11431533]; SYNCRIP (BioGRID) [PMID 24244333, 35256949, 35509820]; SYNE1 (BioGRID) [PMID 35509820]; SYNE2 (BioGRID) [PMID 35509820]; SYT11 (IntAct/BioGRID/HPRD) [PMID 12925569, 32814053]; SYVN1 (BioGRID) [PMID 35509820]; TAB1 (BioGRID) [PMID 35509820]; TACC3 (BioGRID) [PMID 35987950]; TAF15 (BioGRID) [PMID 35256949]; TAF5 (BioGRID) [PMID 35256949, 35509820]; TAF6L (BioGRID) [PMID 35509820]; TAFA2 (BioGRID) [PMID 35256949]; TAGLN2 (BioGRID) [PMID 32929329, 35256949]; TALDO1 (BioGRID) [PMID 35509820]; TAP2 (BioGRID) [PMID 35256949]; TAPBP (BioGRID) [PMID 35256949]; TARDBP (IntAct/BioGRID) [PMID 24298989, 28430587, 32814053, 32929329, 35256949, 35509820 and 1 more]; TARS1 (BioGRID) [PMID 32929329, 35256949, 35509820]; TARS2 (BioGRID) [PMID 35256949, 35509820]; TARS3 (BioGRID) [PMID 35256949].
PRKN interacts with TASOR2 (BioGRID) [PMID 35256949]; TAX1BP1 (BioGRID) [PMID 23503661, 31723608]; TBC1D10A (BioGRID) [PMID 35256949]; TBC1D10B (BioGRID) [PMID 35256949]; TBC1D15 (BioGRID) [PMID 23503661, 35509820]; TBC1D22A (BioGRID) [PMID 35256949, 35509820]; TBC1D24 (BioGRID) [PMID 35256949, 35509820]; TBC1D31 (BioGRID) [PMID 35256949]; TBC1D4 (BioGRID) [PMID 35256949, 35509820, 35987950]; TBC1D9B (BioGRID) [PMID 35256949]; TBCD (BioGRID) [PMID 35256949]; TBCE (BioGRID) [PMID 35256949, 35509820]; TBCEL (BioGRID) [PMID 35256949]; TBK1 (BioGRID) [PMID 29903906, 35509820]; TBL1XR1 (BioGRID) [PMID 35256949, 35509820]; TBL2 (BioGRID) [PMID 35256949, 35509820]; TBL3 (BioGRID) [PMID 35509820]; TBP (BioGRID) [PMID 35256949]; TBPL1 (BioGRID) [PMID 35256949]; TBR1 (IntAct) [PMID 32814053]; TBRG4 (BioGRID) [PMID 35256949, 35509820]; TCAF1 (BioGRID) [PMID 35256949]; TCEA1 (BioGRID) [PMID 32929329]; TCEA2 (BioGRID) [PMID 35256949]; TCERG1 (BioGRID) [PMID 35987950].
PRKN interacts with TCF25 (BioGRID) [PMID 35509820]; TCF4 (IntAct/BioGRID) [PMID 24722188]; TCHP (BioGRID) [PMID 29921586]; TCOF1 (BioGRID) [PMID 35256949]; TCP1 (IntAct/BioGRID) [PMID 14532270, 24244333, 25959826, 32929329, 35256949, 35509820]; TCP11L1 (BioGRID) [PMID 35256949]; TECR (BioGRID) [PMID 32929329, 35256949, 35509820]; TELO2 (BioGRID) [PMID 35509820]; TENT4A (BioGRID) [PMID 35509820]; TENT5C (IntAct/BioGRID) [PMID 24722188]; TERF2 (IntAct) [PMID 32814053]; TERT (BioGRID) [PMID 35256949]; TES (BioGRID) [PMID 35256949, 35509820]; TEX10 (BioGRID) [PMID 35509820]; TEX15 (BioGRID) [PMID 35256949]; TEX9 (BioGRID) [PMID 35256949]; TFB1M (BioGRID) [PMID 35256949]; TFDP3 (BioGRID) [PMID 35256949]; TFG (BioGRID) [PMID 35256949, 35509820]; TFPI2 (BioGRID) [PMID 35256949]; TFRC (BioGRID) [PMID 18362144, 35256949, 35509820]; TGFBR3 (BioGRID) [PMID 35509820]; TGM2 (BioGRID) [PMID 35256949]; TGM3 (BioGRID) [PMID 24244333]; THAP7 (BioGRID) [PMID 35256949].
PRKN interacts with THNSL1 (BioGRID) [PMID 35509820]; THOC2 (BioGRID) [PMID 35256949, 35509820]; THOC3 (BioGRID) [PMID 35256949, 35987950]; THOC5 (BioGRID) [PMID 35509820]; THOP1 (BioGRID) [PMID 35509820]; THRAP3 (BioGRID) [PMID 35256949]; THUMPD1 (BioGRID) [PMID 35256949, 35509820]; THUMPD3 (BioGRID) [PMID 35256949, 35509820]; TIA1 (BioGRID) [PMID 35256949]; TIAL1 (BioGRID) [PMID 35256949]; TIGAR (BioGRID) [PMID 35256949]; TIGD2 (BioGRID) [PMID 35256949]; TIMM44 (BioGRID) [PMID 35256949, 35509820]; TIMM50 (BioGRID) [PMID 35256949]; TIPRL (BioGRID) [PMID 35256949, 35987950]; TJP2 (BioGRID) [PMID 35256949, 35509820]; TK1 (BioGRID) [PMID 35256949]; TKFC (BioGRID) [PMID 35256949]; TKT (IntAct/BioGRID) [PMID 25959826, 35256949]; TKTL2 (BioGRID) [PMID 35256949]; TLE1 (IntAct/BioGRID) [PMID 32814053, 35509820]; TLE3 (BioGRID) [PMID 35256949, 35987950]; TLK2 (BioGRID) [PMID 35256949, 35509820]; TLN1 (BioGRID) [PMID 35256949, 35509820]; TLN2 (BioGRID) [PMID 35256949].
PRKN interacts with TM9SF2 (BioGRID) [PMID 35256949]; TM9SF3 (BioGRID) [PMID 35256949, 35509820]; TMBIM6 (BioGRID) [PMID 32929329]; TMC7 (BioGRID) [PMID 35256949]; TMED4 (BioGRID) [PMID 35256949]; TMEM184A (BioGRID) [PMID 35256949]; TMEM33 (BioGRID) [PMID 35256949, 35509820]; TMEM43 (BioGRID) [PMID 35256949]; TMOD2 (BioGRID) [PMID 35256949]; TMPO (BioGRID) [PMID 35256949, 35509820]; TMPPE (BioGRID) [PMID 35256949]; TMTC3 (BioGRID) [PMID 35509820]; TMUB2 (IntAct) [PMID 32814053]; TMX3 (BioGRID) [PMID 35509820]; TMX4 (BioGRID) [PMID 35509820]; TNFAIP8L1 (BioGRID) [PMID 35256949]; TNFRSF13B (BioGRID) [PMID 35256949]; TNFRSF17 (IntAct/BioGRID) [PMID 28514442, 33961781]; TNKS1BP1 (BioGRID) [PMID 35987950]; TNPO1 (BioGRID) [PMID 35256949, 35509820, 35987950]; TOE1 (BioGRID) [PMID 35256949]; TOLLIP (IntAct/BioGRID) [PMID 32311122, 32814053]; TOM1 (BioGRID) [PMID 23503661, 35509820]; TOMM20 (IntAct) [PMID 20153330]; TOMM22 (BioGRID) [PMID 23503661].
PRKN interacts with TOMM40 (BioGRID) [PMID 24149440, 29180628, 30629163]; TOMM70 (BioGRID) [PMID 23068103, 23503661, 24149440, 24244333, 25591737, 30629163 and 1 more]; TONSL (BioGRID) [PMID 35256949]; TOP1 (BioGRID) [PMID 35256949, 35509820]; TOP2A (BioGRID) [PMID 35256949]; TOP2B (BioGRID) [PMID 35256949]; TOP3B (BioGRID) [PMID 35509820]; TOR1AIP1 (BioGRID) [PMID 35256949]; TOR1AIP2 (BioGRID) [PMID 35509820]; TOR3A (BioGRID) [PMID 35256949]; TP53 (BioGRID) [PMID 28395174, 35256949, 35509820, 35987950]; TPI1 (IntAct/BioGRID) [PMID 25959826, 32929329, 35256949]; TPM1 (BioGRID) [PMID 24244333]; TPM3 (BioGRID) [PMID 24244333, 35256949]; TPM4 (BioGRID) [PMID 24244333]; TPP1 (BioGRID) [PMID 35256949, 35509820]; TPP2 (BioGRID) [PMID 35256949, 35509820]; TPR (BioGRID) [PMID 35987950]; TPT1 (BioGRID) [PMID 32929329, 35256949, 35509820]; TRA2A (BioGRID) [PMID 35256949]; TRA2B (BioGRID) [PMID 35256949, 35509820]; TRAF1 (BioGRID) [PMID 35509820]; TRAF2 (BioGRID) [PMID 17314283, 22271254, 25963095, 29903906, 35256949, 35509820]; TRAF3 (BioGRID) [PMID 29903906]; TRAF6 (BioGRID) [PMID 29903906, 35256949, 35509820].
PRKN interacts with TRAFD1 (BioGRID) [PMID 35256949, 35509820, 35987950]; TRAM1 (BioGRID) [PMID 35256949]; TRANK1 (BioGRID) [PMID 35256949]; TRAP1 (BioGRID) [PMID 35256949, 35509820]; TRAPPC11 (BioGRID) [PMID 35256949]; TRAPPC12 (BioGRID) [PMID 35256949]; TRAPPC3 (BioGRID) [PMID 35256949]; TRAPPC5 (BioGRID) [PMID 35256949]; TRAPPC8 (BioGRID) [PMID 35256949]; TRDMT1 (BioGRID) [PMID 35509820]; TRERF1 (BioGRID) [PMID 35256949]; TRIM21 (IntAct/BioGRID) [PMID 32814053, 35256949, 35509820]; TRIM25 (BioGRID) [PMID 35256949, 35509820]; TRIM26 (BioGRID) [PMID 35256949, 35509820]; TRIM27 (BioGRID) [PMID 35256949, 35509820]; TRIM28 (BioGRID) [PMID 32929329, 35256949, 35509820]; TRIM3 (BioGRID) [PMID 35509820]; TRIM32 (BioGRID) [PMID 35509820]; TRIM33 (BioGRID) [PMID 35256949]; TRIM34 (BioGRID) [PMID 35256949]; TRIM35 (IntAct) [PMID 32814053]; TRIM56 (BioGRID) [PMID 35509820]; TRIM6 (BioGRID) [PMID 35256949]; TRIOBP (BioGRID) [PMID 35509820]; TRIP11 (BioGRID) [PMID 35256949].
PRKN interacts with TRIP12 (BioGRID) [PMID 35256949]; TRIP13 (IntAct/BioGRID/HPRD) [PMID 16189514, 19060904, 24722188, 35256949, 35509820]; TRIP6 (BioGRID) [PMID 35256949, 35509820, 35987950]; TRMT1 (BioGRID) [PMID 35256949, 35509820]; TRMT10C (BioGRID) [PMID 35256949, 35509820]; TRMT112 (BioGRID) [PMID 35256949]; TRMT1L (BioGRID) [PMID 35509820]; TRMT5 (BioGRID) [PMID 35256949, 35509820]; TRMT6 (BioGRID) [PMID 35256949]; TRMU (BioGRID) [PMID 35256949, 35509820]; TRNT1 (BioGRID) [PMID 35256949]; TRO (BioGRID) [PMID 35256949]; TRPC3 (BioGRID) [PMID 35256949]; TRPM6 (BioGRID) [PMID 35256949]; TRRAP (BioGRID) [PMID 35256949]; TRUB1 (BioGRID) [PMID 35256949]; TSEN2 (BioGRID) [PMID 35256949, 35509820]; TSG101 (BioGRID) [PMID 35256949, 35509820]; TSN (BioGRID) [PMID 35256949]; TSNAX (BioGRID) [PMID 35256949]; TSPAN10 (BioGRID) [PMID 35256949]; TSPYL1 (BioGRID) [PMID 35256949]; TSR1 (BioGRID) [PMID 35256949, 35509820]; TSR3 (BioGRID) [PMID 35256949]; TSSC4 (BioGRID) [PMID 35256949].
PRKN interacts with TSTD2 (BioGRID) [PMID 35256949]; TTC34 (BioGRID) [PMID 35256949]; TTC38 (BioGRID) [PMID 35256949, 35509820]; TTC39B (BioGRID) [PMID 35256949]; TTC4 (BioGRID) [PMID 35256949]; TTC5 (BioGRID) [PMID 35256949]; TTI2 (BioGRID) [PMID 35256949]; TTK (BioGRID) [PMID 35509820]; TTLL12 (BioGRID) [PMID 35256949, 35509820]; TTLL13 (BioGRID) [PMID 35256949]; TTLL7 (BioGRID) [PMID 35256949]; TTN (BioGRID) [PMID 35256949]; TUBA1A (BioGRID) [PMID 16714300, 32929329, 35256949, 35509820]; TUBA1B (BioGRID) [PMID 32929329, 35256949]; TUBA1C (IntAct/BioGRID) [PMID 24244333, 25959826, 35256949, 35509820, 35987950]; TUBA3D (BioGRID) [PMID 24244333]; TUBA4A (BioGRID/HPRD) [PMID 12716939, 24244333]; TUBA4B (BioGRID) [PMID 35256949]; TUBA8 (BioGRID) [PMID 35256949]; TUBAL3 (BioGRID) [PMID 35256949, 35509820]; TUBB (IntAct/BioGRID/HPRD) [PMID 12716939, 24244333, 25959826, 32929329, 35256949, 35509820]; TUBB1 (BioGRID) [PMID 24244333]; TUBB2A (BioGRID) [PMID 35256949, 35509820]; TUBB2B (BioGRID) [PMID 35256949, 35509820]; TUBB3 (BioGRID) [PMID 35256949].
PRKN interacts with TUBB4A (BioGRID) [PMID 35256949, 35509820]; TUBB4B (IntAct/BioGRID) [PMID 24244333, 25959826, 32929329, 35256949, 35509820]; TUBB6 (BioGRID) [PMID 24244333, 35256949, 35509820]; TUBB7P (BioGRID) [PMID 24244333]; TUBB8 (BioGRID) [PMID 35256949]; TUBG1 (BioGRID) [PMID 12928331, 16714300, 35256949, 35509820]; TUBGCP3 (BioGRID) [PMID 35256949, 35509820]; TUBGCP4 (BioGRID) [PMID 35256949]; TUFM (IntAct/BioGRID) [PMID 24244333, 25959826, 32929329, 35256949, 35509820]; TUT4 (BioGRID) [PMID 35256949]; TWF1 (BioGRID) [PMID 35256949]; TWF2 (BioGRID) [PMID 35256949]; TXLNA (BioGRID) [PMID 35987950]; TXLNB (BioGRID) [PMID 35256949]; TXN (IntAct/BioGRID) [PMID 24244333, 25959826, 32929329, 35256949]; TXNDC17 (BioGRID) [PMID 35987950]; TXNDC5 (BioGRID) [PMID 35256949]; TXNDC8 (BioGRID) [PMID 35256949]; TXNRD1 (BioGRID) [PMID 35256949]; TYMP (BioGRID) [PMID 35256949]; TYMS (BioGRID) [PMID 35256949]; U2AF1 (BioGRID) [PMID 35256949, 35509820]; U2AF2 (BioGRID) [PMID 35256949, 35509820]; U2SURP (BioGRID) [PMID 35256949, 35509820]; UACA (BioGRID) [PMID 35987950].
PRKN interacts with UAP1 (BioGRID) [PMID 35256949]; UAP1L1 (BioGRID) [PMID 35256949, 35509820]; UBA1 (BioGRID) [PMID 32929329, 35256949, 35509820]; UBA2 (BioGRID) [PMID 35256949, 35509820]; UBA3 (BioGRID) [PMID 35256949, 35509820]; UBA52 (IntAct/DIP/BioGRID/HPRD) [PMID 15105460, 16096643, 23620051, 24856362, 26161729, 32929329]; UBAC2 (IntAct) [PMID 32814053]; UBAP2 (BioGRID) [PMID 35256949, 35987950]; UBAP2L (BioGRID) [PMID 35256949, 35987950]; UBASH3A (IntAct/BioGRID) [PMID 17599067, 32814053, 35256949]; UBASH3B (IntAct/BioGRID) [PMID 17599067]; UBB (BIND/IntAct/DIP/BioGRID/HPRD) [PMID 15105460, 16096643, 23620051, 24856362, 26161729, 29995846 and 2 more]; UBC (IntAct/DIP/BioGRID/HPRD) [PMID 15105460, 16096643, 22724072, 23620051, 23670163, 23861750 and 21 more]; UBD (IntAct) [PMID 32814053]; UBE2A (BioGRID) [PMID 24647965]; UBE2B (BioGRID) [PMID 24647965]; UBE2C (BioGRID) [PMID 24647965, 35987950]; UBE2D1 (BioGRID) [PMID 24647965, 27312108]; UBE2D2 (BioGRID) [PMID 12150907, 17553932, 20940148, 21694720, 24647965, 25375667 and 1 more]; UBE2D3 (BioGRID) [PMID 21376232, 21532592, 24647965, 30392931, 35256949, 35509820]; UBE2D4 (BioGRID) [PMID 24647965, 35256949]; UBE2E1 (BioGRID) [PMID 21376232, 24647965]; UBE2E2 (BioGRID) [PMID 10888878, 20089136, 24647965, 25963095]; UBE2E3 (BioGRID) [PMID 24647965]; UBE2G1 (IntAct/BioGRID/HPRD) [PMID 11439185, 15603737, 16096643, 16862145, 20940148, 33730565 and 1 more].
PRKN interacts with UBE2G2 (BioGRID) [PMID 12150907, 16339143, 17553932, 20940148, 21694720, 24647965]; UBE2H (BioGRID) [PMID 24647965]; UBE2J1 (IntAct/BioGRID) [PMID 11439185, 12150907, 15603737, 16862145, 24647965, 32814053]; UBE2J2 (BioGRID) [PMID 16720581, 24647965]; UBE2K (BioGRID) [PMID 24647965]; UBE2L3 (IntAct/BioGRID/HPRD) [PMID 10888878, 10973942, 11078524, 11431533, 11590439, 14559152 and 51 more]; UBE2L6 (IntAct/BioGRID/HPRD) [PMID 11078524, 21694720, 22271254]; UBE2M (IntAct/BioGRID) [PMID 22388932, 32814053, 35256949]; UBE2N (BioGRID) [PMID 17553932, 17846173, 19880420, 20940148, 21694720, 24023840 and 2 more]; UBE2O (IntAct/BioGRID) [PMID 24647965, 32814053, 35256949]; UBE2Q1 (BioGRID) [PMID 35256949]; UBE2R2 (BioGRID) [PMID 24647965]; UBE2S (BioGRID) [PMID 24647965, 35256949]; UBE2T (BioGRID) [PMID 24647965, 35987950]; UBE2V1 (IntAct/BioGRID) [PMID 16339143, 19880420, 20940148, 21694720, 32814053]; UBE2Z (BioGRID) [PMID 24647965, 33730565, 35256949, 35987950]; UBL4A (BioGRID) [PMID 29180628]; UBL7 (BioGRID) [PMID 35256949]; UBLCP1 (BioGRID) [PMID 35256949, 35509820]; UBQLN1 (BioGRID) [PMID 35987950]; UBR4 (BioGRID) [PMID 35256949, 35509820]; UBR5 (BioGRID) [PMID 35256949]; UBXN1 (IntAct/BioGRID) [PMID 32814053, 33966597, 35256949]; UBXN6 (BioGRID) [PMID 35256949, 35509820]; UBXN7 (BioGRID) [PMID 35987950].
PRKN interacts with UCHL1 (BioGRID) [PMID 25403879, 33028204, 35256949, 35509820]; UCHL3 (BioGRID) [PMID 35256949]; UCHL5 (BioGRID) [PMID 35256949, 35987950]; UCKL1 (BioGRID) [PMID 35256949, 35509820]; UEVLD (BioGRID) [PMID 35256949]; UFC1 (IntAct) [PMID 32814053]; UFL1 (BioGRID) [PMID 35256949, 35509820]; UFSP2 (BioGRID) [PMID 35256949, 35509820]; UGDH (BioGRID) [PMID 35256949, 35509820]; UGGT1 (BioGRID) [PMID 35509820]; UGP2 (BioGRID) [PMID 35256949, 35509820]; UGT8 (BioGRID) [PMID 35509820]; UIMC1 (IntAct) [PMID 32814053]; ULK2 (BioGRID) [PMID 35256949]; UMPS (BioGRID) [PMID 35256949, 35509820]; UNC45A (BioGRID) [PMID 35256949]; UNC5D (BioGRID) [PMID 35256949]; UPF1 (BioGRID) [PMID 35256949, 35509820]; UPF2 (BioGRID) [PMID 35256949, 35509820]; UQCRC1 (BioGRID) [PMID 35256949, 35373701, 35509820]; UQCRC2 (BioGRID) [PMID 35256949, 35509820]; USO1 (BioGRID) [PMID 35256949]; USP10 (BioGRID) [PMID 35256949]; USP14 (BioGRID) [PMID 35256949]; USP15 (BioGRID) [PMID 31432739].
PRKN interacts with USP2 (IntAct) [PMID 32814053]; USP28 (BioGRID) [PMID 35509820]; USP30 (BioGRID) [PMID 28945249]; USP33 (BioGRID) [PMID 31432739]; USP39 (BioGRID) [PMID 35256949, 35509820]; USP47 (BioGRID) [PMID 35256949, 35509820]; USP5 (BioGRID) [PMID 35256949]; USP7 (BioGRID) [PMID 35509820]; USP8 (BioGRID) [PMID 35256949]; USP9X (BioGRID) [PMID 35256949, 35509820]; USP9Y (BioGRID) [PMID 35256949]; UTP15 (BioGRID) [PMID 35509820]; UTP18 (BioGRID) [PMID 35256949, 35509820]; UTP25 (BioGRID) [PMID 35256949]; UTP4 (BioGRID) [PMID 35509820]; UTY (BioGRID) [PMID 35509820]; UVRAG (BioGRID) [PMID 35256949, 35509820]; VAC14 (BioGRID) [PMID 35509820]; VAMP7 (BioGRID) [PMID 35256949]; VAPA (BioGRID) [PMID 35256949]; VAPB (BioGRID) [PMID 35256949]; VARS1 (BioGRID) [PMID 35256949, 35509820]; VASP (BioGRID) [PMID 35256949]; VAT1 (BioGRID) [PMID 24244333, 35256949]; VCAM1 (BioGRID) [PMID 35256949].
PRKN interacts with VCL (BIND/IntAct/BioGRID) [PMID 15163412, 32814053, 35509820]; VCP (IntAct/BioGRID) [PMID 14532270, 23503661, 25959826, 28514442, 33961781, 35256949 and 1 more]; VDAC1 (BioGRID) [PMID 23060438, 23068103, 23503661, 26631732, 29676259, 35256949]; VDAC2 (IntAct/BioGRID) [PMID 23060438, 23068103, 23503661, 32814053, 32929329, 35256949 and 1 more]; VDAC3 (BioGRID) [PMID 23060438, 23068103, 23503661, 35256949]; VEZF1 (BioGRID) [PMID 35509820]; VGF (BioGRID) [PMID 24244333]; VHL (IntAct) [PMID 32814053]; VIM (BioGRID) [PMID 24244333, 32929329, 35256949, 35509820]; VIPAS39 (BioGRID) [PMID 35256949]; VPS13C (BioGRID) [PMID 35256949]; VPS16 (BioGRID) [PMID 35509820]; VPS26A (BioGRID) [PMID 35256949]; VPS26B (BioGRID) [PMID 35256949]; VPS26C (BioGRID) [PMID 35256949]; VPS29 (IntAct/BioGRID) [PMID 32814053, 35256949]; VPS35 (BioGRID) [PMID 29893854, 35256949, 35509820]; VPS36 (BioGRID) [PMID 35509820]; VPS37A (BioGRID) [PMID 35256949]; VPS41 (BioGRID) [PMID 35256949]; VPS45 (BioGRID) [PMID 35256949, 35509820]; VPS4A (BioGRID) [PMID 35256949]; VPS4B (BioGRID) [PMID 35256949]; VPS51 (BioGRID) [PMID 35509820]; VPS52 (BioGRID) [PMID 35256949].
PRKN interacts with VRK1 (BioGRID) [PMID 35509820]; VTA1 (BioGRID) [PMID 35256949, 35987950]; VTN (BioGRID) [PMID 32929329, 35256949, 35509820]; VWA3A (BioGRID) [PMID 35256949]; WARS1 (BioGRID) [PMID 35256949, 35509820]; WASHC4 (BioGRID) [PMID 35256949]; WDFY1 (BioGRID) [PMID 35256949, 35509820]; WDHD1 (BioGRID) [PMID 35256949, 35509820]; WDR1 (BioGRID) [PMID 35256949, 35509820]; WDR12 (BioGRID) [PMID 35256949, 35509820]; WDR18 (BioGRID) [PMID 35256949, 35509820]; WDR26 (BioGRID) [PMID 35256949, 35509820]; WDR3 (BioGRID) [PMID 35509820]; WDR33 (BioGRID) [PMID 35256949, 35987950]; WDR36 (BioGRID) [PMID 35509820]; WDR4 (BioGRID) [PMID 35509820]; WDR41 (BioGRID) [PMID 35256949, 35509820]; WDR43 (BioGRID) [PMID 35256949]; WDR44 (BioGRID) [PMID 35256949]; WDR46 (BioGRID) [PMID 35509820]; WDR5 (BioGRID) [PMID 35256949]; WDR54 (BioGRID) [PMID 35256949]; WDR6 (BioGRID) [PMID 35256949]; WDR64 (BioGRID) [PMID 35256949]; WDR70 (BioGRID) [PMID 35256949, 35509820].
PRKN interacts with WDR77 (BioGRID) [PMID 35256949, 35509820, 35987950]; WDR82 (BioGRID) [PMID 35256949]; WDR87 (BioGRID) [PMID 35256949]; WDSUB1 (BioGRID) [PMID 35256949]; WDTC1 (BioGRID) [PMID 35256949]; WEE1 (BioGRID) [PMID 35256949]; WIPI2 (BioGRID) [PMID 35256949]; WNK1 (BioGRID) [PMID 35256949, 35987950]; WNT4 (BioGRID) [PMID 35256949]; WRAP53 (BioGRID) [PMID 35256949]; WRNIP1 (BioGRID) [PMID 35256949, 35509820]; WWC1 (BioGRID) [PMID 35256949]; WWOX (BioGRID) [PMID 35256949]; WWP1 (BioGRID) [PMID 35256949]; WWP2 (IntAct) [PMID 32814053]; XAB2 (BioGRID) [PMID 35509820]; XIAP (BioGRID) [PMID 35256949]; XPNPEP1 (BioGRID) [PMID 35509820]; XPNPEP3 (BioGRID) [PMID 35256949]; XPO1 (BioGRID) [PMID 35256949, 35509820]; XPO5 (BioGRID) [PMID 35256949]; XPOT (BioGRID) [PMID 35509820]; XRCC5 (IntAct/BioGRID) [PMID 25959826, 35256949, 35509820]; XRCC6 (BioGRID) [PMID 24244333, 32929329, 35256949, 35509820]; XRN1 (BioGRID) [PMID 35256949, 35509820].
PRKN interacts with XRN2 (BioGRID) [PMID 35256949, 35509820]; YAP1 (BioGRID) [PMID 32863938]; YARS1 (BioGRID) [PMID 35256949, 35509820]; YARS2 (BioGRID) [PMID 35256949, 35509820]; YBX1 (BioGRID) [PMID 32929329, 35256949, 35509820]; YBX3 (BioGRID) [PMID 24244333, 35256949]; YES1 (BioGRID) [PMID 35256949, 35509820]; YIF1A (BioGRID) [PMID 35256949]; YLPM1 (BioGRID) [PMID 35256949, 35987950]; YME1L1 (BioGRID) [PMID 35509820]; YTHDC1 (BioGRID) [PMID 35256949, 35509820]; YTHDC2 (BioGRID) [PMID 35256949, 35509820]; YTHDF2 (BioGRID) [PMID 32929329, 35509820, 35987950]; YWHAB (BioGRID) [PMID 35256949, 35509820]; YWHAE (BioGRID) [PMID 24244333, 32929329, 35256949, 35509820]; YWHAG (BioGRID) [PMID 35256949, 35509820]; YWHAH (IntAct/BioGRID/HPRD) [PMID 16096643, 32814053, 35256949, 35509820]; YWHAQ (BioGRID) [PMID 32929329, 35256949]; YWHAZ (IntAct/BioGRID) [PMID 25959826, 32929329, 35256949, 35509820]; ZBTB24 (IntAct) [PMID 32814053]; ZBTB39 (BioGRID) [PMID 35509820]; ZBTB49 (BioGRID) [PMID 35256949]; ZBTB6 (IntAct) [PMID 32814053]; ZC3H11A (BioGRID) [PMID 35987950]; ZC3H15 (BioGRID) [PMID 24244333, 35256949, 35509820].
PRKN interacts with ZC3H18 (BioGRID) [PMID 35256949, 35509820]; ZC3H4 (BioGRID) [PMID 35987950]; ZC3H7A (BioGRID) [PMID 35509820]; ZC3HAV1 (BioGRID) [PMID 35256949, 35509820]; ZC3HC1 (BioGRID) [PMID 35509820]; ZCCHC3 (BioGRID) [PMID 35509820]; ZCCHC8 (BioGRID) [PMID 35509820]; ZDHHC13 (BioGRID) [PMID 35256949]; ZFAND1 (BioGRID) [PMID 35256949]; ZFAND4 (IntAct) [PMID 32814053]; ZFP92 (BioGRID) [PMID 35256949]; ZFPL1 (BioGRID) [PMID 35256949]; ZFR (BioGRID) [PMID 35509820, 35987950]; ZKSCAN1 (BioGRID) [PMID 35509820]; ZKSCAN8 (BioGRID) [PMID 35509820]; ZMPSTE24 (BioGRID) [PMID 35256949]; ZMYM5 (BioGRID) [PMID 35256949]; ZNF160 (BioGRID) [PMID 35256949]; ZNF207 (BioGRID) [PMID 35256949, 35987950]; ZNF277 (BioGRID) [PMID 35256949, 35509820]; ZNF326 (BioGRID) [PMID 35256949, 35509820]; ZNF384 (BioGRID) [PMID 35509820]; ZNF488 (BioGRID) [PMID 35256949]; ZNF512 (BioGRID) [PMID 35256949, 35509820]; ZNF532 (BioGRID) [PMID 35256949].
PRKN interacts with ZNF561 (BioGRID) [PMID 35509820]; ZNF564 (BioGRID) [PMID 35509820]; ZNF574 (BioGRID) [PMID 35509820]; ZNF598 (BioGRID) [PMID 35256949]; ZNF616 (BioGRID) [PMID 35509820]; ZNF622 (BioGRID) [PMID 33305682, 35256949, 35509820]; ZNF625 (BioGRID) [PMID 35509820]; ZNF628 (BioGRID) [PMID 35256949]; ZNF703 (BioGRID) [PMID 35987950]; ZNF711 (BioGRID) [PMID 35256949]; ZNF746 (IntAct/BioGRID) [PMID 21376232]; ZNF750 (BioGRID) [PMID 35256949]; ZNF768 (BioGRID) [PMID 35509820]; ZNF84 (BioGRID) [PMID 35256949]; ZNG1A (BioGRID) [PMID 35256949]; ZNHIT2 (BioGRID) [PMID 35256949]; ZNRD2 (BioGRID) [PMID 35256949]; ZPR1 (BioGRID) [PMID 35987950]; ZRANB2 (BioGRID) [PMID 35256949]; ZRANB3 (BioGRID) [PMID 35256949]; ZSCAN29 (BioGRID) [PMID 35256949]; ZYX (BioGRID) [PMID 35256949, 35987950]; ZZEF1 (BioGRID) [PMID 35256949].
PRKN is in a complex with BAG5 (CORUM) [PMID 15603737]; EGFR (CORUM) [PMID 16862145]; EPS15 (CORUM) [PMID 16862145]; HSPA1A (CORUM) [PMID 15603737]; HSPA4 (CORUM) [PMID 15603737]; PARK7 (CORUM) [PMID 19229105]; PINK1 (CORUM) [PMID 19229105].